Gene list: PMC9287963-12967 2022 3507 MOESM1 ESM.xlsx-down T Vs N-Unnamed 2
Species: Homo sapiens
Database: Enrichr library Rummagene signatures
Study: PMC9287963
Set type: gene sets mined from supplementary tables of open-access papers
Resource: https://rummagene.com/

Labelled down (287):
ABL2, ACACB, ADAMTS19, ADARB1, ADGRB3, AFF3, AK9, AKAP12, AKAP13, AMY1A, AMY1B, AMY1C, AMY2A, AMY2B, ANGPT1, ANKS1B, APLF, ARFGEF2, ARHGAP10, ARHGAP17, ARHGEF10, ARHGEF12, ARID4B, ASAP1, ASH1L,
ATRX, AUTS2, BAZ2B, BBS9, BDP1, BNC2, BRAF, BRD10, BROX, BRWD1, BTBD10, CACNA2D1, CACNB2, CALCOCO1, CALD1, CAMK2G, CC2D2A, CCDC146, CCDC7, CCDC9, CCNYL1, CCNYL2, CCNYL3, CEP85L, CEP89,
CGNL1, CHD2, CHD9, CHN1, CLASP1, CLK1, CLNS1A, CNN1, COG3, COL24A1, COL4A5, COL6A3, COMMD1, CORO1C, COX6C, CPQ, CPXM2, CSRNP2, CWC27, DCAF5, DDX3Y, DDX6, DENND2A, DHX35, DIP2C,
DMD, DNAAF11, DPF3, DRC8, DYNC1LI1, DYNC2I1, DZIP3, EEF1AKMT1, EFCAB11, EGLN1, EHMT2, EIF3A, EIF4E3, ELF2, ELMOD3, EP300, EPB41L2, ERBIN, ERC1, ESYT2, EVI5, FAM120B, FAM13B, FAT3, FBXO7,
FGFR2, FKBP8, FKBP9, FNBP1, GALNT17, GAS7, GIGYF2, GKAP1, GOLM2, GON4L, GSPT1, HABP4, HACD1, HADHB, HAGH, HDAC9, HECTD4, HNRNPM, HOOK3, HPSE2, HUWE1, ICA1, IGF2R, ITGA7, JCAD,
JHY, KANK2, KCNN2, KDM4B, KIF13A, KIF16B, KIF5B, KLHL24, LAMA4, LRCH3, LUC7L3, LYST, MAP4K3, MAP7D3, MBD5, MCU, ME2, MFN2, MTCL1, MYH11, MYO9A, MYOF, N4BP2L2, NACC2, NAXD,
NCOA2, NCOR2, NEK1, NEK11, NEMF, NEXN, NOL10, NR3C2, NSD1, NUDC, OTULIN, PACSIN2, PAK3, PALS1, PAN3, PANK3, PARD3B, PCDH7, PCMTD1, PDE3B, PDE5A, PDHX, PDLIM3, PER3, PEX6,
PHF7, PHF8, PKN1, PLCB4, PLEKHA5, PPP1R12A, PPP1R21, PPP6R3, PREX2, PRICKLE2, PRPF40A, PRRC2B, PTPRA, PTPRM, RAB1A, RAB23, RAD18, RAP1B, RAP1BL, RAPGEF6, RASA3, RBM39, RBM4, RBM5, RBMS2,
RERE, RFC1, RHOBTB3, RIMS1, RNF111, RNF214, RNF216, RO60, ROCK1, RPS6KA5, RUFY2, RUNX1T1, SAFB2, SASH1, SBDS, SCAF11, SDHA, SEC63, SEMA3C, SEPTIN10, SETBP1, SH3PXD2A, SLC12A2, SLC8A1, SLTM,
SMOC2, SMTN, SOBP, SORBS1, SPATA6, SSBP2, STAU2, STK33, STK39, STK40, STON1, STON1-GTF2A1L, STRN3, SUCO, SVIL, SWT1, SYNC, SYNE1, TACC1, TAMM41, TANC1, TBC1D12, TFPI, TGFBR3, TJP1,
TNRC6A, TNRC6B, TNRC6C, TPM1, TRAPPC9, TTBK2, TTC28, TXLNG, TYW1, TYW1B, UBE2K, UIMC1, USP22, USP28, USP9Y, VAPB, VPS13C, WDPCP, XRRA1, YAF2, YPEL2, YY1AP1, ZBTB16, ZC3H6, ZCCHC17,
ZEB1, ZFPM2, ZNF107, ZNF148, ZNF208, ZNF236, ZNF346, ZNF483, ZNF638, ZNF729, ZNF91, ZNF99
